Disease: vitamin D-dependent rickets type 1A
Species: Caenorhabditis elegans
Database: Alliance of Genome Resources disease annotations
Description: A vitamin D-dependent rickets that is characterized by abnormally low levels of calcitriol and that has material basis in mutation in the gene encoding 25-hydroxyvitamin D3-1-alpha-hydroxylase (CYP27B1) on chromosome 12q13.
Identifier: DOID:0080886
Synonyms: 1-alpha, 25-hydroxyvitamin D3 deficiency, selective; 1-alpha-hydroxylase deficiency; 25-Hydroxycholecalciferol-1-Hydroxylase Deficiency; CYP27B1-RELATED CONDITION; PDDR1A; PDDR IA
Parent terms: is a autosomal recessive disease; is a vitamin D-dependent rickets
Evidence codes: IEA electronic annotation

Associated genes (1):
- cyp-44A1 (putative cytochrome P450 CYP44): implicated via orthology, IEA based on CYP27B1 (Hsa), Cyp27b1 (Rno)
